Organism: Rattus norvegicus
Source: Alliance of Genome Resources disease annotations
Evidence codes: IEA electronic annotation; IEP expression pattern

Associated genes (8):
- Cxcr1 (C-X-C motif chemokine receptor 1): implicated via orthology, IEA based on CXCR1 (Hsa)
- Tlr4 (toll-like receptor 4): implicated via orthology, IEA based on TLR4 (Hsa)
- Il18 (interleukin 18): marker, IEP PMID:19171043
- Tlr2 (toll-like receptor 2): implicated via orthology, IEA based on TLR2 (Hsa)
- Il1a (interleukin 1 alpha): marker, IEP PMID:19171043
- Lcn2 (lipocalin 2): marker via orthology, IEA based on LCN2 (Hsa)
- Hspa1b (heat shock protein family A (Hsp70) member 1B): implicated via orthology, IEA based on HSPA1B (Hsa)
- Il1b (interleukin 1 beta): marker, IEP PMID:19171043

Further genes annotated to more specific terms (4):
Cd1d1, Ctla4, Il5, Stat6

Disease: urinary tract infection
An urinary system disease that is characterized by an infection in any part of the urinary system, including the kidneys, ureters, bladder or urethra.
Identifier: DOID:0080784
Synonyms: urinary tract infections; UTI
Parent terms: is a bacterial infectious disease; is a urinary system disease
Child terms with annotated genes: urinary schistosomiasis (4)
